Organism: Danio rerio
Source: Alliance of Genome Resources disease annotations
Evidence codes: IEA electronic annotation

Associated genes (1):
- map1b (microtubule-associated protein 1B): implicated via orthology, IEA based on MAP1B (Hsa)

Disease: periventricular nodular heterotopia 9
A periventricular nodular heterotopia characterized as a malformation of cortical development that has material basis in heterozygous mutation in the MAP1B gene on chromosome 5q13.
Identifier: DOID:0061246
Synonyms: PVNH9
Parent terms: is a periventricular nodular heterotopia; is a autosomal dominant disease
